Organism: Homo sapiens
Source: GTRD 20.06 (part 5 of 6)
Method: at least one ChIP-seq meta-cluster of the factor in the promoter, -1000 to +100 bp from the transcription start site

Bound genes, continued:
MUTYH, MVB12A, MVB12B, MVD, MVK, MVP, MX1, MX2, MXD1, MXD3, MXI1, MXRA7, MXRA8, MYADM, MYB, MYBBP1A, MYBL1, MYBPC1, MYC, MYCBP2, MYCBP2-AS1, MYCL, MYCN, MYCNOS, MYD88,
MYEF2, MYEOV, MYG1, MYH10, MYH11, MYH7, MYH7B, MYH9, MYL11, MYL12-AS1, MYL12A, MYL12B, MYL3, MYL4, MYL6B-AS1, MYL9, MYLIP, MYLK, MYLK3, MYNN, MYO10, MYO15B, MYO18A, MYO19, MYO1A,
MYO1B, MYO1C, MYO1D, MYO1E, MYO1F, MYO1G, MYO1H, MYO5A, MYO5C, MYO7A, MYO7B, MYO9A, MYO9B, MYOM1, MYOM2, MYOM3, MYORG, MYPN, MYPOP, MYRIP, MZB1, MZF1, MZT2A, N4BP1, N4BP2,
N4BP2L1, N4BP2L2, N4BP3, NAA10, NAA15, NAA16, NAA20, NAA30, NAA35, NAA38, NAA40, NAA50, NAA50P2, NAA60, NAA80, NAAA, NAALADL2, NAB1, NAB2, NABP1, NABP2, NACA, NACAP2, NACC1, NACC2,
NADK, NADK2, NADSYN1, NAE1, NAGA, NAGK, NAGLU, NAGS, NAIF1, NAIP, NALF2, NALT1, NANOS1, NANP, NAP1L1, NAP1L5P1, NAPA, NAPB, NAPEPLD, NAPG, NAPSB, NARF, NARF-AS2, NARS1, NARS2,
NAT10, NAT14, NAT16, NAT2, NATD1, NAV2, NAV2-AS3, NAV3, NAXD, NAXE, NBAS, NBEA, NBEAL1, NBEAL2, NBEAP2, NBN, NBPF11, NBPF15, NBPF19, NBPF25P, NBPF26, NBPF9, NBR1, NCALD, NCAM1,
NCAM1-AS2, NCAM2, NCAPD2, NCAPD3, NCAPG, NCAPG2, NCAPH2, NCBP1, NCBP2, NCBP2AS2, NCBP3, NCEH1, NCF4, NCK1, NCK1-DT, NCKAP1, NCKAP5L, NCKIPSD, NCLN, NCMAP, NCOA1, NCOA2, NCOA3, NCOA5, NCOA7,
NCOR1, NCOR2, NCR3, NCR3LG1, NCSTN, NDC80, NDE1, NDFIP2, NDFIP2-AS1, NDRG1, NDRG2, NDRG4, NDST1, NDST2, NDUFA10, NDUFA11, NDUFA12, NDUFA13, NDUFA2, NDUFA6, NDUFA6-DT, NDUFA8, NDUFA9, NDUFAB1, NDUFAF1,
NDUFAF2, NDUFAF3, NDUFAF4, NDUFAF5, NDUFAF6, NDUFB1, NDUFB2, NDUFB2-AS1, NDUFB5, NDUFB7, NDUFB8P1, NDUFB9, NDUFC1, NDUFC2, NDUFC2-KCTD14, NDUFS2, NDUFS3, NDUFS4, NDUFS5, NDUFS7, NDUFS8, NDUFV1, NDUFV1-DT, NDUFV2, NDUFV2-AS1,
NDUFV3, NEAT1, NEBL, NECAB3, NECAP2, NECTIN1, NECTIN1-AS1, NECTIN2P1, NECTIN3, NEDD1, NEDD4, NEDD4L, NEDD8, NEDD8-MDP1, NEDD9, NEFM, NEGR1, NEIL1, NEIL2, NEIL3, NEK10, NEK11, NEK4, NEK5, NEK6,
NEK7, NEK8, NEK9, NELFA, NELFB, NELL2, NEMF, NEMP1, NEMP2, NEMP2-DT, NENF, NEPRO-AS1, NET1, NETO2, NEU1, NEU3, NEU4, NEUID, NEURL1, NEURL3, NEURL4, NEUROD2, NEUROG2, NEUROG2-AS1, NEUROG3,
NEXMIF, NEXN-AS1, NF1, NF2, NFAM1, NFASC, NFAT5, NFATC1, NFATC2, NFATC3, NFATC4, NFE2, NFE2L1, NFE2L1-DT, NFE2L2, NFE2L3, NFIA, NFIB, NFIC, NFIX, NFKB1, NFKB2, NFKBIA, NFKBIB, NFKBID,
NFKBIE, NFKBIL1, NFKBIZ, NFRKB, NFS1, NFU1, NFX1, NFXL1, NFYA, NFYB, NFYC, NGDN, NGFR, NGLY1, NHEJ1, NHERF2, NHERF4, NHLRC1, NHLRC2, NHLRC3, NHLRC4, NHSL1, NHSL3, NIBAN2, NIBAN3,
NID2, NIF3L1, NIFK-AS1, NIN, NINJ1, NINJ2, NINJ2-AS1, NINL, NIP7, NIPA1, NIPA2, NIPAL1, NIPAL2, NIPAL4, NIPBL, NIPSNAP2, NIPSNAP3B, NISCH, NIT1, NIT2, NKAIN1, NKAIN2, NKAIN4, NKAP, NKAPD1,
NKAPP1, NKD1, NKD2, NKG7, NKILA, NKIRAS1, NKIRAS2, NKPD1, NKRF, NKTR, NKX1-1, NKX2-2, NLE1, NLGN1, NLGN2, NLK, NLN, NLRC3, NLRC5, NLRP1, NLRP11, NLRP2, NLRP3, NLRP4, NLRP5,
NLRX1, NMD3, NME1, NME1-NME2, NME4, NME5, NME7, NME9, NMI, NMNAT1, NMRK1, NMT1, NMU, NMUR1, NNMT, NOA1, NOAZFP, NOB1, NOC2L, NOC3L, NOC4L, NOCT, NOD1, NOD2, NODAL,
NOG, NOL10, NOL3, NOL4L, NOL7, NOL8, NOM1, NOMO2, NOP10, NOP14, NOP2, NOP53, NOP53-AS1, NOP56, NOS1AP, NOS2, NOS3, NOSIP, NOSTRIN, NOTCH1, NOTCH2NLA, NOTUM, NOVA2, NOX5, NOXA1,
NOXO1, NPAS1, NPAS2, NPAT, NPB, NPC1, NPDC1, NPEPPS, NPEPPSP1, NPFFR2, NPHP4, NPHS1, NPIPB2, NPL, NPLOC4, NPM1, NPM1P30, NPM2, NPPA-AS1, NPPB, NPPC, NPR3, NPRL3, NPTN, NPTX1,
NPY1R, NPY6R, NQO1, NQO1-AS1, NQO1-DT, NQO2, NQO2-AS1, NR1D2, NR1H2, NR1H3, NR1I3, NR2C1, NR2C2, NR2C2AP, NR2E1, NR2F1, NR2F2-AS1, NR2F6, NR3C1, NR4A1, NR4A2, NR4A3, NR5A2, NR6A1, NRARP,
NRAS, NRAV, NRBP1, NRBP2, NRCAM, NRDC, NRDE2, NREP, NRF1, NRG3, NRG3-AS1, NRG4, NRIP1, NRIP3, NRIP3-DT, NRL, NRM, NRN1, NRP1, NRP2, NRROS, NRSN2, NRSN2-AS1, NRXN1, NRXN2,
NRXN3, NSA2, NSD1, NSD2, NSD3, NSF, NSFL1C, NSG2, NSMAF, NSMCE1, NSMCE1-DT, NSMCE2, NSMCE3, NSMCE4A, NSMF, NSRP1, NSUN2, NSUN3, NSUN4, NSUN5, NSUN6, NT5C, NT5C2, NT5C3A, NT5C3B,
NT5DC1, NT5DC2, NT5DC3, NT5DC4, NT5E, NT5M, NTAQ1, NTF3, NTHL1, NTMT1, NTN1, NTNG1, NTNG2, NTPCR, NTRAS, NTRK1, NTRK2, NUAK1, NUB1, NUBP1, NUBPL, NUCB1, NUCB2, NUCKS1, NUCLEOLIN,
NUDCD2, NUDCD3, NUDT1, NUDT12, NUDT14, NUDT16, NUDT16-DT, NUDT16L2P, NUDT17, NUDT18, NUDT19, NUDT2, NUDT21, NUDT22, NUDT3, NUDT4, NUDT6, NUDT8, NUDT9, NUF2, NUFIP1, NUFIP2, NUGGC, NUMA1, NUMBL,
NUP107, NUP133, NUP160, NUP188, NUP210L, NUP37, NUP50, NUP50-DT, NUP54, NUP58, NUP62, NUP85, NUP88, NUP93, NUP98, NUPR1, NUS1, NUSAP1, NUTF2, NUTM1, NUTM2A-AS1, NVL, NXN, NXNL2, NXPE3,
NXPH1, NXPH2, NXPH3, NXPH4, NXT1, NYAP1, OAF, OARD1, OAS1, OAS2, OAS3, OASL2P, OAZ1, OAZ2, OAZ3, OBI1, OBI1-AS1, OBSCN, OBSL1, OCA2, OCEL1, OCIAD1, OCIAD2, OCRL, OCSTAMP,
ODAD1, ODAD4, ODAPH, ODC1, ODF2, ODF2L, ODR4, OFD1, OGA, OGDH, OGFOD1, OGFOD2, OGFRL1, OGG1, OGT, OIP5, OIP5-AS1, OLFM2, OLFML2B, OLFML3, OLIG1, OLMALINC, OLR1, OMA1, ONECUT1,
OOEP-AS1, OOSP4B, OPA1, OPLAH, OPN3, OPTN, OR10V1, OR13D3P, OR13E1P, OR1E2, OR1N1, OR1Q1, OR2L13, OR2S2, OR2T10, OR2U2P, OR4A6P, OR4F14P, OR4N5, OR51A10P, OR52D1, OR52R1, OR52S1P, OR5B12, OR5B19P,
OR5H3P, OR6C4, OR6D1P, OR6J1, OR7A5, OR7E14P, OR7E23P, OR8B8, OR8I4P, OR9G1, OR9G3P, ORAI1, ORC1, ORC2, ORC3, ORC4, ORC5, ORC6, ORMDL1, ORMDL2, ORMDL3, OS9, OSBP2, OSBPL10, OSBPL10-AS1,
OSBPL11, OSBPL1A, OSBPL3, OSBPL5, OSBPL7, OSBPL9, OSCP1, OSER1, OSER1-DT, OSGEP, OSGIN2, OSM, OSMR, OST4, OSTF1, OSTM1, OSTM1-AS1, OTOGL, OTOP2, OTUB1, OTUB2, OTUD1, OTUD4, OTUD5, OTUD6B-AS1,
OTUD7A, OTUD7B, OTULIN, OTULIN-DT, OTULINL, OVCA2, OVOL1-AS1, OVOS2P, OXA1L, OXA1L-DT, OXCT1, OXER1, OXLD1, OXSM, OXSR1, OXTR, P2RX1, P2RX4, P2RX5, P2RX5-TAX1BP3, P2RX6, P2RX7, P2RY1, P2RY10, P2RY11,
P2RY12, P2RY2, P2RY6, P2RY8, P3H1, P3H3, P3H4, P4HA1, P4HA2, P4HA2-AS1, P4HA3, P4HB, P4HTM, PA2G4, PAAF1, PABIR2, PABIR3, PABPC1, PABPC1L, PABPC4, PABPN1, PACC1, PACRG, PACRGL, PACS1,
PACS2, PACSIN1, PACSIN2, PACSIN3, PADI4, PAF1, PAFAH1B1, PAFAH1B2, PAFAH1B2P2, PAFAH1B3, PAFAH2, PAG1, PAH, PAIP1, PAIP1P1, PAIP2B, PAK1, PAK4, PALB2, PALD1, PALLD, PALS1, PALS2, PAM, PAM16,
PAMR1, PAN2, PAN3, PANK1, PANK1-AS1, PANK2, PANK3, PANK4, PANX1, PANX2, PAOX, PAPOLA, PAPOLG, PAPPA, PAPPA-AS1, PAPSS1, PAPSS2, PAQR3, PAQR4, PAQR5, PAQR5-DT, PAQR8, PAQR9, PAQR9-AS1, PARAIL,
PARD3, PARD3B, PARD6A, PARD6B, PARD6G, PARD6G-AS1, PARK7, PARL, PARN, PARP1, PARP10, PARP12, PARP14, PARP16, PARP2, PARP3, PARP6, PARP8, PARP9, PARPBP, PARS2, PARVA, PARVB, PARVG, PASK,
PATJ, PATL2, PATZ1, PAWR, PAX2, PAX6, PAXBP1, PAXBP1-AS1, PAXIP1, PAXIP1-DT, PBRM1, PBX1, PBX1-AS1, PBX3, PBX4, PC, PCAT2, PCAT7, PCBD1, PCBD2, PCBP1, PCBP1-AS1, PCBP2, PCBP2P4, PCBP3,
PCBP4, PCCA, PCCB, PCDH1, PCDH10, PCDH7, PCDH8, PCDHAC1, PCDHGA12, PCDHGA8, PCDHGB8P, PCDHGC3, PCDHGC5, PCED1B, PCED1B-AS1, PCGF3, PCGF5, PCGF6, PCID2, PCK2, PCLAF, PCM1, PCMTD1, PCMTD2, PCNP,
PCNT, PCNX1, PCNX2, PCNX3, PCNX4, PCNX4-DT, PCOLCE, PCOLCE-AS1, PCOLCE2, PCP4, PCSK4, PCSK5, PCSK6, PCSK7, PCTP, PCYOX1, PCYOX1L, PCYT1A, PCYT2, PDAP1, PDC, PDCD1, PDCD10, PDCD11, PDCD2,
PDCD2L, PDCD4, PDCD5, PDCD6IP, PDCD6IPP2, PDCD7, PDCL, PDE1B, PDE1C, PDE2A, PDE2A-AS1, PDE4A, PDE4B, PDE4C, PDE4D, PDE4D-AS1, PDE4DIPP6, PDE5A, PDE6D, PDE7A, PDE7B, PDE7B-AS1, PDE8A, PDE9A, PDF,
PDGFA, PDGFA-DT, PDGFB, PDGFC, PDGFD, PDGFRA, PDGFRB, PDHB, PDHX, PDIA3, PDIA4, PDIA5, PDIA6, PDIK1L, PDK1, PDK2, PDK3, PDK4, PDLIM1, PDLIM1P3, PDLIM2, PDLIM4, PDLIM5, PDLIM7, PDP1,
PDP2, PDPK1, PDS5A, PDS5B, PDSS2, PDX1, PDXDC1, PDXK, PDXP, PDXP-DT, PDZD11, PDZD2, PDZD4, PDZD7, PDZD8, PDZD9, PDZK1, PDZPH1P, PDZRN3, PDZRN3-AS1, PEA15, PEAK3, PEAR1, PEBP4, PECAM1,
PECR, PEDS1, PEDS1-UBE2V1, PELATON, PELI1, PELI3, PELO, PELP1, PELP1-DT, PEMT, PEPD, PER1, PER2, PER3, PERP, PES1, PET100, PEX1, PEX11B, PEX12, PEX13, PEX16, PEX2, PEX26, PEX3,
PEX39, PEX5, PEX6, PEX7, PFAS, PFDN2, PFDN4, PFDN5, PFKFB3, PFKFB3-AS1, PFKL, PFKM, PFKP, PFN1, PFN2, PFN4, PGAM1, PGAM5, PGAP2, PGAP3, PGBD1, PGBD2, PGBD5, PGD, PGF,
PGGHG, PGGT1B, PGK1, PGLS, PGLS-DT, PGLYRP1, PGM2, PGM3, PGP, PGPEP1L, PGRMC2, PGS1, PHACTR1, PHACTR2, PHB1, PHB2, PHC1, PHC2, PHC3, PHETA1, PHEX, PHEX-AS1, PHF1, PHF10, PHF11,
PHF12, PHF13, PHF19, PHF2, PHF20, PHF20L1, PHF21A, PHF23, PHF3, PHF5A, PHF7, PHF8, PHGDH, PHIP, PHKA2, PHKB, PHKG1, PHLDA1, PHLDA2, PHLDB1, PHLDB2, PHLDB3, PHLPP1, PHLPP2, PHOSPHO1,
PHOSPHO2, PHOX2B-AS1, PHPT1, PHRF1, PHTF1, PHTF2, PHYH, PHYKPL, PI16, PI4K2A, PI4K2B, PI4KA, PI4KB, PIANP, PIAS2, PIAS3, PIAS4, PIBF1, PICALM, PICK1, PID1, PIDD1, PIERCE1, PIERCE2, PIEZO1,
PIGB, PIGBOS1, PIGF, PIGG, PIGH, PIGK, PIGL, PIGM, PIGO, PIGO-AS1, PIGP, PIGQ, PIGS, PIGT, PIGU, PIGV, PIGW, PIGX, PIH1D1, PIH1D2, PIK3AP1, PIK3C2A, PIK3C2B, PIK3CA, PIK3CA-DT,
PIK3CB, PIK3CD, PIK3CD-AS2, PIK3CG, PIK3IP1, PIK3R1, PIK3R2, PIK3R3, PIK3R5, PIK3R5-DT, PIKFYVE, PILRA, PIM1, PIM3, PIMREG, PIN1, PIN1-DT, PIN4, PINK1, PINX1, PIP4K2A, PIP4K2B, PIP4K2C, PIP4P1, PIP4P2,
PIP5K1B, PIP5K1C, PIPOX, PIRAT1, PISD, PITPNA-AS1, PITPNB, PITPNC1, PITPNM1, PITPNM3, PITRM1, PITX1-AS1, PITX2, PITX3, PIWIL2, PIWIL4, PIWIL4-AS1, PJA1, PJA2, PJVK, PKD1, PKD1L1, PKD1P6, PKD2, PKDCC,
PKHD1L1, PKIA, PKIB, PKIG, PKM, PKMYT1, PKN1, PKN3, PKNOX1, PKP3, PKP4, PLA2G12A, PLA2G15, PLA2G4B, PLA2G4C, PLA2G4E-AS1, PLA2G6, PLAA, PLAAT3, PLAAT4, PLAC8, PLAG1, PLAGL1, PLAGL2, PLAT,
PLAU, PLAUR, PLBD1, PLBD1-AS1, PLBD2, PLCB2, PLCB3, PLCB4, PLCD1, PLCD3, PLCD4, PLCG1, PLCG1-AS1, PLCH1, PLCL2, PLCXD1, PLCXD2, PLD1, PLD2, PLD3, PLD5, PLD6, PLEC, PLEK, PLEKHA1,
PLEKHA2, PLEKHA3, PLEKHA5, PLEKHA6, PLEKHA7, PLEKHA8, PLEKHA8P1, PLEKHB1, PLEKHF1, PLEKHF2, PLEKHG1, PLEKHG2, PLEKHG3, PLEKHG4, PLEKHG5, PLEKHG6, PLEKHH1, PLEKHH2, PLEKHJ1, PLEKHM1, PLEKHM3, PLEKHN1, PLEKHO1, PLEKHO2, PLGRKT,
PLIN2, PLIN3, PLK2, PLK3, PLK4, PLLP, PLOD1, PLOD3, PLP1, PLP2, PLPBP, PLPP1, PLPP4, PLPP5, PLPP6, PLS1, PLSCR1, PLSCR3, PLSCR4, PLTP, PLVAP, PLXDC1, PLXDC2, PLXNA2, PLXNA3,
PLXNA4, PLXNB1, PLXNC1, PLXND1, PM20D1, PM20D2, PMAIP1, PMEL, PMEPA1, PMFBP1, PML, PMM1, PMP22, PMPCA, PMS1, PMS2, PMS2P3, PMS2P4, PNCK, PNISR, PNKD, PNKP, PNMA2, PNMA8C, PNMT,
PNO1, PNOC, PNP, PNPLA2, PNPLA3, PNPLA4, PNPLA6, PNPLA7, PNPLA8, PNPT1, PNRC1, PNRC1-DT, PNRC2, POC1A, POC1B-GALNT4, PODNL1, PODXL, PODXL2, POFUT1, POFUT2, POFUT3, POFUT4, POGK, POGZ, POLA2,
POLD1, POLD2, POLD3, POLD4, POLDIP3, POLE, POLE3, POLE4, POLG, POLG-DT, POLG2, POLH, POLI, POLK, POLL, POLM, POLN, POLQ, POLR1A, POLR1E, POLR1F, POLR1G, POLR1H, POLR1HASP, POLR2B,
POLR2C, POLR2D, POLR2F, POLR2G, POLR2H, POLR2I, POLR2J, POLR2K, POLR2L, POLR2M, POLR3A, POLR3B, POLR3C, POLR3D, POLR3E, POLR3F, POLR3G, POLR3K, POLRMT, POM121, POM121C, POM121L2, POMGNT1, POMGNT2, POMK,
POMP, POMT2, PON2, POP1, POP4, POP5, POP7, POPDC1, POPDC1-AS1, POPDC3, POR, PORCN, PORCN-DT, POT1, POU2AF1, POU2AF3, POU2F1, POU2F2, POU3F2, POU4F1, POU5F2, POU6F1, PPA1, PPA2, PPAN,
PPAN-P2RY11, PPARA, PPARD, PPARG, PPAT, PPBP, PPCDC, PPCS, PPDPF, PPDPFL, PPEF1, PPFIA1, PPFIA3, PPFIA4, PPFIBP1, PPFIBP2, PPHLN1, PPIA, PPIAP51, PPIAP65, PPIAP68, PPIB, PPIE, PPIF, PPIG,
PPIH, PPIL1, PPIL2, PPIL3, PPIL4, PPIL6, PPIP5K2, PPM1A, PPM1B, PPM1D, PPM1E, PPM1F, PPM1H, PPM1K, PPM1K-DT, PPM1L, PPM1M, PPM1N, PPOX, PPP1CA, PPP1CB, PPP1CC, PPP1R10, PPP1R11, PPP1R12A,
PPP1R12A-AS1, PPP1R12C, PPP1R13B, PPP1R13B-DT, PPP1R13L, PPP1R14B, PPP1R14B-AS1, PPP1R14C, PPP1R15A, PPP1R15B, PPP1R16A, PPP1R16B, PPP1R18, PPP1R1A, PPP1R1C, PPP1R2, PPP1R21, PPP1R26, PPP1R26P1, PPP1R35, PPP1R35-AS1, PPP1R36, PPP1R3B, PPP1R3C, PPP1R3D,
PPP1R3E, PPP1R3G, PPP1R42, PPP1R7, PPP1R9A, PPP1R9B, PPP2CA, PPP2CB, PPP2R1A, PPP2R1B, PPP2R2A, PPP2R2B, PPP2R2C, PPP2R2D, PPP2R3B, PPP2R5A, PPP2R5B, PPP2R5C, PPP2R5CP, PPP2R5D, PPP3CA, PPP3CA-DT, PPP3CB, PPP3CB-AS1, PPP3CC,
PPP3R1, PPP4R1, PPP4R2, PPP4R3A, PPP4R4, PPP5C, PPP5D1P, PPP6C, PPP6R1, PPP6R2, PPP6R3, PPRC1, PPT1, PPWD1, PRADC1, PRAF2, PRAG1, PRAM1, PRAME, PRAME-AS, PRANCR, PRC1, PRC1-AS1, PRCC, PRCD,
PRCP, PRCPP1, PRDM1, PRDM10, PRDM10-DT, PRDM15, PRDM16, PRDM2, PRDM4, PRDM5, PRDM6, PRDM6-AS1, PRDM8, PRDM8-AS1, PRDX1, PRDX2, PRDX3, PRDX4, PRDX5, PRDX6, PRDX6-AS1, PRECSIT, PRELID1, PRELID2, PRELID3A,
PREP, PREPL, PREX1, PREX2, PRF1, PRG2, PRH1, PRH1-PRR4, PRICKLE2, PRICKLE2-AS3, PRICKLE3, PRIM1, PRIMPOL, PRKAA1, PRKAB1, PRKAB2, PRKACA, PRKACB, PRKAG1, PRKAG2, PRKAR1A, PRKAR1B, PRKAR1B-AS1, PRKAR2A, PRKAR2A-AS1,
PRKCA, PRKCB, PRKCD, PRKCE, PRKCH, PRKCZ, PRKD1, PRKD2, PRKDC, PRKG2, PRKN, PRKRA, PRKRIP1, PRKX, PRKX-AS1, PRLR, PRMT1, PRMT2, PRMT2IP, PRMT3, PRMT5, PRMT5-DT, PRMT7, PRMT9, PRNT,
PROC, PROCA1, PROCR, PRODHLP, PROK2, PROKR1, PROM1, PRORSD1P, PROS1, PROSER1, PROSER2-AS1, PROSER3, PROX2, PRPF18, PRPF19, PRPF3, PRPF31, PRPF38A, PRPF38B, PRPF39-DT, PRPF4, PRPF40A, PRPF40B, PRPF8, PRPH,
PRPS2, PRPSAP1, PRPSAP2, PRR11, PRR13, PRR14, PRR15, PRR16, PRR29, PRR3, PRR36, PRR4, PRR5, PRR5-ARHGAP8, PRR5L, PRR7, PRRC2A, PRRC2B, PRRG1, PRRG2, PRRG4, PRRT2, PRRT3, PRRT3-AS1, PRRT4,
PRSS1, PRSS12, PRSS16, PRSS2, PRSS22, PRSS27, PRSS30P, PRSS36, PRSS3P1, PRSS48, PRSS56, PRSS57, PRTFDC1, PRTG, PRTN3, PRUNE2, PRX, PRXL2A, PRXL2AP1, PRXL2B, PRXL2C, PSAP, PSAT1, PSCA, PSD,
PSD3, PSD3-AS1, PSD4, PSEN1, PSEN2, PSG6, PSIP1, PSKH2, PSMA1, PSMA2, PSMA3, PSMA3-AS1, PSMA4, PSMA5, PSMA7, PSMB10, PSMB4, PSMB5, PSMB7, PSMB8, PSMB9, PSMC1, PSMC2, PSMC3, PSMC3IP,
PSMC4, PSMC5, PSMC6, PSMD1, PSMD12, PSMD13, PSMD14, PSMD14-DT, PSMD3, PSMD4, PSMD5, PSMD6, PSMD7-DT, PSMD8, PSMD9, PSME1, PSME2P4, PSME3, PSME3IP1, PSME4, PSMF1, PSMG1, PSMG2, PSMG3, PSMG3-AS1,
PSMG4, PSPH, PSPHP1, PSTK, PSTPIP1, PTAR1, PTBP1, PTBP3, PTCD2, PTCD3, PTCH1, PTCRA, PTDSS1, PTDSS2, PTEN, PTENP1, PTENP1-AS, PTGER1, PTGER3, PTGER4, PTGES2, PTGES2-DT, PTGES3L, PTGES3L-AARSD1, PTGES3P4,
PTGFRN, PTGIR, PTGR1, PTGR3, PTGS1, PTGS2, PTH1R, PTK2, PTK2B, PTK6, PTK7, PTMA, PTMS, PTN, PTOV1, PTP4A1, PTP4A2, PTPA, PTPMT1, PTPN11, PTPN12, PTPN13, PTPN18, PTPN2, PTPN21,
PTPN22, PTPN23, PTPN23-DT, PTPN4, PTPN5, PTPN6, PTPN7, PTPN9, PTPRA, PTPRC, PTPRC-AS1, PTPRE, PTPRF, PTPRH, PTPRJ, PTPRK, PTPRM, PTPRN, PTPRQ, PTPRS, PTPRU, PTPRZ1, PTRH1, PTRH2, PTRHD1,
PTS, PTTG1, PTTG1IP, PTX3, PUDP, PUF60, PUM1, PUM2, PUM3, PURA, PURB, PUS1, PUS10, PUS3, PUS7L, PUSL1, PVALB, PVR, PVT1, PWP1, PWP2, PWWP2A, PWWP2B, PWWP3A, PXDC1,
PXDN, PXK, PXMP2, PXMP4, PXN, PXN-AS1, PXT1, PXYLP1, PYCR1, PYCR2, PYCR3, PYGL, PYGO2, PYM1, PYROXD1, PYY, QDPR, QKI, QNG1, QPCT, QPCTL, QRICH1, QSER1, QSOX1, QSOX2,
QTMAN, QTRT2, R3HCC1, R3HDM2, R3HDM2-DT, R3HDM2P1, RAB11A, RAB11B, RAB11B-AS1, RAB11FIP1, RAB11FIP2, RAB11FIP3, RAB11FIP4, RAB11FIP5, RAB12, RAB13, RAB14, RAB15, RAB17, RAB18, RAB19, RAB1A, RAB1B, RAB21, RAB22A,
RAB24, RAB27A, RAB27B, RAB28, RAB2B, RAB30, RAB30-DT, RAB31, RAB33A, RAB33B, RAB33B-AS1, RAB35, RAB37, RAB39A, RAB3A, RAB3C, RAB3D, RAB3GAP2, RAB3IL1, RAB3IP, RAB3IP-DT, RAB40C, RAB42, RAB43, RAB44,
RAB4A, RAB4A-AS1, RAB4B, RAB5A, RAB5B, RAB5IF, RAB6A, RAB6B, RAB6C, RAB6D, RAB7A, RAB7B, RAB9A, RAB9B, RABEP1, RABEP2, RABEPK, RABGAP1, RABGAP1L, RABGAP1L-DT, RABGEF1, RABGGTA, RABIF, RABL3, RABL6,
RAC1, RAC2, RAC3, RACGAP1, RAD1, RAD17, RAD21, RAD21-AS1, RAD21L1, RAD23A, RAD23B, RAD23BP1, RAD50, RAD51, RAD51B, RAD51C, RAD51D, RAD52, RAD9A, RAD9B, RADIL, RAE1, RAET1K, RAG1, RAG2,
RAI14, RAI2, RALB, RALBP1, RALGAPA1, RALGAPA1P1, RALGAPA2, RALGDS, RALGPS1, RALGPS2, RALYL, RAMP1, RAMP2, RAMP3, RAN, RANBP1, RANBP10, RANBP2, RANBP3, RANBP3-DT, RANBP9, RANGAP1, RANGRF, RAP1A, RAP1GAP,
RAP1GAP2, RAP1GDS1, RAP2A, RAP2B, RAP2C-AS1, RAPGEF1, RAPGEF3, RAPGEF4, RAPGEF5, RAPGEF6, RAPH1, RARA, RARB, RARG, RARRES2, RARRES2P9, RARS2, RASA1, RASA3, RASAL1, RASAL2, RASAL2-AS1, RASD1, RASD2, RASGEF1A,
RASGEF1B, RASGEF1C, RASGRF1, RASGRP1, RASGRP2, RASGRP3, RASGRP4, RASIP1, RASL11A, RASL11B, RASSF1, RASSF1-AS1, RASSF10, RASSF2, RASSF3, RASSF3-AS1, RASSF4, RASSF6, RASSF7, RAVER1, RAVER2, RB1-DT, RB1CC1, RBBP5, RBBP6,
RBBP7, RBBP8, RBBP9, RBCK1, RBFA, RBFOX2, RBIS, RBKS, RBL1, RBL2, RBM12, RBM15, RBM15-AS1, RBM15B, RBM17, RBM18, RBM20, RBM22, RBM23, RBM25, RBM26, RBM26-AS1, RBM27, RBM27-POU4F3, RBM28,
RBM33, RBM33-DT, RBM38, RBM39, RBM4, RBM42, RBM43, RBM45, RBM47, RBM48, RBM4B, RBM5, RBM6, RBM7, RBMS1, RBMS3, RBPJ, RBPMS, RBPMS-AS1, RBSN, RBX1, RC3H1-DT, RCAN1, RCAN2, RCAN2-DT,
RCAN3, RCBTB1, RCBTB2, RCC1, RCC1L, RCC2, RCC2-AS1, RCCD1, RCE1, RCHY1, RCL1, RCN1, RCN2, RCN3, RCOR1, RCOR2, RCOR3, RCSD1, RD3, RDH10, RDH10-AS1, RDH13, RDH5, RDM1, RDX,
RDXP1, RECK, RECQL, RECQL4, REELD1, REEP1, REEP2, REEP3, REEP5, REEP6, RELA, RELL1, RELL2, RELT, REN, REPIN1, REPS1, REPS2, RERE, RERGL, RESF1, REST, RETREG2, RETREG3, REV1,
REV3L, REXO1, REXO2, REXO4, REXO5, RF02164, RFC2, RFC3, RFC4, RFC5, RFESD, RFFL, RFK, RFPL2, RFTN1, RFWD3, RFX1, RFX2, RFX2-AS1, RFX3, RFX4, RFX5, RFX7, RFX8, RFXANK,
RFXAP, RGCC, RGL1, RGL2, RGL3, RGL4, RGMA, RGN, RGP1, RGS1, RGS10, RGS12, RGS14, RGS2, RGS20, RGS3, RGS5, RGS6, RGS9, RGS9BP, RHBDD1, RHBDD2, RHBDD3, RHBDF1, RHBDF2,
RHBDL3, RHBG, RHCE, RHEB, RHEBL1, RHEX, RHNO1, RHOA, RHOB, RHOBTB2, RHOBTB3, RHOC, RHOD, RHOF, RHOG, RHOH, RHOQ, RHOT1, RHOXF1P1, RHOXF1P2, RHPN2, RIC1, RIC8A, RICTOR, RIDA,
RIF1, RIGI, RILP, RILPL1, RILPL2, RIMKLA, RIMOC1, RIMS1, RIMS2, RIMS3, RIMS4, RIN1, RIN2, RIN3, RINL, RIOK1, RIOK3, RIOX2, RIPK2, RIPOR1, RIPOR2, RIPOR3, RIPOR3-AS1, RIT1, RITA1,
RLBP1, RLF, RLIG1, RLIM, RMC1, RMDN1, RMDN2, RMDN3, RMI2, RMND1, RMND5B, RMP24, RMP64, RMRP, RMST, RN7SK, RN7SKP100, RN7SKP103, RN7SKP11, RN7SKP114, RN7SKP116, RN7SKP132, RN7SKP141, RN7SKP168, RN7SKP192,
RN7SKP235, RN7SKP253, RN7SKP254, RN7SKP276, RN7SKP289, RN7SKP299, RN7SKP5, RN7SKP58, RN7SKP76, RN7SKP9, RN7SKP96, RN7SKP98, RN7SL1, RN7SL108P, RN7SL170P, RN7SL187P, RN7SL197P, RN7SL2, RN7SL237P, RN7SL258P, RN7SL271P, RN7SL284P, RN7SL328P, RN7SL371P, RN7SL37P,
RN7SL385P, RN7SL38P, RN7SL430P, RN7SL443P, RN7SL471P, RN7SL473P, RN7SL503P, RN7SL51P, RN7SL521P, RN7SL525P, RN7SL538P, RN7SL546P, RN7SL552P, RN7SL554P, RN7SL555P, RN7SL585P, RN7SL624P, RN7SL646P, RN7SL654P, RN7SL666P, RN7SL692P, RN7SL704P, RN7SL784P, RN7SL810P, RN7SL81P,
RN7SL823P, RN7SL827P, RN7SL82P, RN7SL832P, RN7SL845P, RNA5S12, RNA5SP102, RNA5SP111, RNA5SP123, RNA5SP124, RNA5SP133, RNA5SP146, RNA5SP152, RNA5SP155, RNA5SP158, RNA5SP170, RNA5SP180, RNA5SP190, RNA5SP201, RNA5SP21, RNA5SP215, RNA5SP22, RNA5SP225, RNA5SP23, RNA5SP283,
RNA5SP284, RNA5SP334, RNA5SP344, RNA5SP379, RNA5SP42, RNA5SP422, RNA5SP423, RNA5SP442, RNA5SP445, RNA5SP456, RNA5SP533, RNA5SP55, RNA5SP85, RNA5SP90, RNA5SP96, RNASE1, RNASE11, RNASEH1, RNASEH1-DT, RNASEH2A, RNASEH2B, RNASET2, RND2, RND3, RNF10,
RNF103, RNF103-CHMP3, RNF11, RNF111, RNF113A, RNF114, RNF115, RNF121, RNF123, RNF125, RNF126, RNF13, RNF135, RNF138, RNF139, RNF139-DT, RNF14, RNF141, RNF144A, RNF145, RNF149, RNF150, RNF152, RNF157, RNF157-AS1,
RNF166, RNF167, RNF168, RNF169, RNF170, RNF175, RNF180, RNF181, RNF185, RNF187, RNF19A, RNF19B, RNF2, RNF207, RNF208, RNF212B, RNF213, RNF213-AS1, RNF214, RNF216, RNF217, RNF220, RNF24, RNF25, RNF32,
RNF32-DT, RNF34, RNF38, RNF4, RNF40, RNF41, RNF43, RNF44, RNF5, RNF6, RNF7, RNFT1, RNFT1-DT, RNFT2, RNGTT, RNH1, RNPEP, RNPEPL1, RNPS1, RNU1-132P, RNU1-29P, RNU1-38P, RNU11, RNU12, RNU2-2,
RNU2-37P, RNU2-63P, RNU4-1, RNU4-15P, RNU4-2, RNU4-28P, RNU4-40P, RNU4-41P, RNU4-53P, RNU4-81P, RNU4ATAC, RNU5E-1, RNU5E-6P, RNU6-1012P, RNU6-1016P, RNU6-1037P, RNU6-1081P, RNU6-1095P, RNU6-1096P, RNU6-1097P, RNU6-1105P, RNU6-112P, RNU6-1143P, RNU6-1176P, RNU6-1214P,
RNU6-1216P, RNU6-121P, RNU6-1241P, RNU6-1243P, RNU6-1252P, RNU6-1262P, RNU6-1266P, RNU6-1276P, RNU6-1306P, RNU6-1329P, RNU6-141P, RNU6-148P, RNU6-159P, RNU6-169P, RNU6-195P, RNU6-197P, RNU6-2, RNU6-223P, RNU6-228P, RNU6-22P, RNU6-253P, RNU6-268P, RNU6-323P, RNU6-41P, RNU6-438P,
RNU6-448P, RNU6-451P, RNU6-539P, RNU6-588P, RNU6-593P, RNU6-643P, RNU6-696P, RNU6-744P, RNU6-761P, RNU6-797P, RNU6-807P, RNU6-809P, RNU6-821P, RNU6-826P, RNU6-839P, RNU6-842P, RNU6-856P, RNU6-857P, RNU6-880P, RNU6-884P, RNU6-891P, RNU6-89P, RNU6-9, RNU6-90P, RNU6-912P,
RNU6-918P, RNU6-923P, RNU6-925P, RNU6-927P, RNU6-92P, RNU6-944P, RNU6-951P, RNU6-966P, RNU6-968P, RNU6ATAC, RNU6ATAC32P, RNU7-125P, RNU7-134P, RNU7-136P, RNU7-159P, RNU7-185P, RNU7-27P, RNU7-38P, RNU7-60P, RNVU1-14, RNVU1-15, RNVU1-21, RNVU1-2A, RNVU1-3, RNVU1-4,
RNVU1-6, RNY1, RNY3, RNY3P1, RNY3P11, RNY3P9, RNY4P14, RNY4P19, RNY4P20, RNY4P30, RO60, ROBO3, ROBO4, ROCK1, ROCK1P1, ROCK2, ROGDI, ROM1, ROMO1, ROR2, RORA-AS1, RP1, RP2, RP9, RP9P,
RPA1, RPA2, RPA3, RPAIN, RPAP1, RPAP2, RPAP3, RPE, RPGR, RPGRIP1, RPGRIP1L, RPH3A, RPH3AL, RPH3AL-AS1, RPL10, RPL10A, RPL10P17, RPL11P4, RPL12P10, RPL12P12, RPL12P8, RPL13, RPL13AP27, RPL13P11, RPL13P5,
RPL14P6, RPL15, RPL15P11, RPL15P4, RPL17, RPL17-C18orf32, RPL17P29, RPL17P37, RPL17P41, RPL17P48, RPL18, RPL18A, RPL19, RPL19P17, RPL21, RPL21P1, RPL21P100, RPL21P116, RPL21P14, RPL21P18, RPL21P19, RPL21P23, RPL21P35, RPL21P92, RPL21P98,
RPL22, RPL22L1, RPL22P3, RPL23, RPL23AP23, RPL23AP27, RPL23AP40, RPL23AP5, RPL23AP57, RPL23AP65, RPL23AP79, RPL23AP81, RPL24, RPL24P5, RPL26, RPL26P13, RPL26P29, RPL26P5, RPL27, RPL27A, RPL27AP6, RPL27P3, RPL29, RPL3, RPL30,
RPL30P12, RPL31, RPL31P38, RPL31P46, RPL31P56, RPL31P59, RPL32, RPL32P22, RPL32P23, RPL32P3, RPL34P1, RPL34P23, RPL36, RPL36AL, RPL36AP34, RPL36AP54, RPL36P10, RPL36P11, RPL36P20, RPL37, RPL37A, RPL37A-DT, RPL37P1, RPL37P17, RPL39L,
RPL4P6, RPL5P18, RPL5P32, RPL5P34, RPL6, RPL6P6, RPL7, RPL7A, RPL7AP20, RPL7AP53, RPL7AP78, RPL7AP82, RPL7L1, RPL7P30, RPL8, RPL8P4, RPL9, RPL9P11, RPL9P12, RPL9P14, RPLP0, RPLP1, RPLP1P9, RPLP2, RPLP2P4,
RPN1, RPN2, RPP14, RPP38, RPP38-DT, RPPH1, RPRD1A, RPRD1B, RPRD2, RPS10, RPS10-NUDT3, RPS12, RPS14, RPS15, RPS15A, RPS15AP1, RPS16, RPS17, RPS17P1, RPS17P7, RPS18, RPS18P1, RPS18P10, RPS18P12, RPS18P6,
RPS19, RPS19BP1, RPS2, RPS20, RPS20P28, RPS20P29, RPS23, RPS25, RPS26, RPS26P9, RPS27A, RPS27L, RPS29, RPS29P22, RPS2P21, RPS2P32, RPS3, RPS3A, RPS3AP36, RPS4X, RPS4XP16, RPS5, RPS5P3, RPS5P5, RPS6,
RPS6KA1, RPS6KA2, RPS6KA4, RPS6KA5, RPS6KA6, RPS6KB1, RPS6KL1, RPS6P23, RPS7, RPS8, RPS9, RPSA, RPSAP31, RPTOR, RPUSD1, RPUSD2, RRAGA, RRAGB, RRAGC, RRAGC-DT, RRAGD, RRAS2, RRBP1, RREB1, RRH,
RRM1, RRM2B, RRN3, RRP1, RRP12, RRP15, RRP36, RRP7A, RRP8, RRP9, RSAD1, RSAD2, RSBN1, RSBN1L, RSF1, RSL1D1, RSL24D1, RSPH1, RSPH1-DT, RSPH14, RSPH3, RSPO2, RSPO3, RSPRY1, RSRC1,
RSRP1, RSU1, RTBDN-AS1, RTCA, RTEL1, RTEL1-TNFRSF6B, RTF1, RTF2, RTKN, RTKN2, RTL10, RTL5, RTL6, RTN1, RTN2, RTN4, RTN4R, RTN4RL1, RTP3, RUBCN, RUBCNL, RUFY1, RUFY1-AS1, RUFY2, RUFY3,
RUFY4, RUMY1, RUNDC1, RUNDC3A, RUNDC3B, RUNX1T1, RUNX2, RUNX3, RUSC1, RUSC2, RUSF1, RUSF1-DT, RUVBL1, RUVBL2, RWDD1, RWDD2A, RWDD3, RWDD3-DT, RWDD4, RXFP1, RXRG, RXYLT1, RYK, RYR1, RYR3,
S100A1, S100A10, S100A11, S100A13, S100A16, S100A2, S100A4, S100A5, S100A6, S100PBP, S100Z, S1PR1, S1PR2, S1PR4, SAA1, SAAL1, SAC3D1, SACK1A, SACK1E, SACK1G, SACM1L, SAE1, SAFB2, SAG, SALL4,
SAMD11, SAMD13, SAMD14, SAMD15, SAMD3, SAMD4A, SAMD4B, SAMD7, SAMM50, SANBR, SAP130, SAP30, SAP30-DT, SAP30BP, SAP30L, SAP30L-AS1, SAPCD2, SAR1B, SARAF, SARDH, SARNP, SARS1, SARS2, SART3, SASH1,
SASS6, SAT1, SAT2, SATB1, SATB2, SAV1, SAXO1, SAXO2, SAXO4, SAXO5, SAYSD1, SBDS, SBF1, SBF1P2, SBF2, SBNO1, SBNO1-AS1, SBNO2, SCAANT1, SCAF1, SCAF11, SCAF4, SCAI, SCAMP1, SCAMP1-AS1,
SCAMP2, SCAMP3, SCAMP5, SCAND1, SCAND3, SCAND3-AS1, SCAP, SCAPER, SCARA5, SCARB1, SCARB2, SCARF1, SCARF2, SCARNA13, SCARNA16, SCARNA2, SCART1, SCAT1, SCAT2, SCAT8, SCCPDH, SCD, SCFD1, SCFD2, SCFD2-AS1,
SCG3, SCG5, SCGB1D4, SCGB3A1, SCHIP1, SCIMP, SCIRT, SCLY, SCMH1, SCMH1-DT, SCML2, SCN1B, SCN2A, SCN4B, SCN5A, SCN8A, SCN9A, SCNN1A, SCNN1G, SCO1, SCO2, SCOC, SCPEP1, SCRIB, SCRN1,
SCRN3, SCTR-AS1, SCUBE1, SCUBE1-AS1, SCUBE2, SCYL1, SCYL2, SCYL2P1, SCYL3, SDAD1, SDAD1P1, SDC1, SDC2, SDC3, SDC4, SDCBP, SDCBP2-AS1, SDCBPP1, SDCCAG8, SDE2, SDF2L1, SDF4, SDHA, SDHAF1, SDHAF2,
SDHAF3, SDHAF4, SDHAP2, SDHAP4, SDHB, SDHC, SDHD, SDK1, SDK1-AS1, SDK2, SDR39U1, SDS, SDSL, SEC11A, SEC11C, SEC13, SEC14L1, SEC14L2, SEC14L3, SEC14L4, SEC14L5, SEC16A, SEC1P, SEC22A, SEC22B,
SEC22C, SEC23A, SEC23B, SEC24A, SEC24C, SEC31A, SEC61A1, SEC61A2, SEC61B, SEC61G, SEC61G-DT, SEC62, SEC63, SECISBP2, SECISBP2L, SECTM1, SEH1L, SEL1L, SEL1L2, SEL1L3, SELENOF, SELENOH, SELENOI, SELENOK, SELENOM,
SELENON, SELENOO, SELENOP, SELENOS, SELENOW, SELL, SELPLG, SEMA3A, SEMA3C, SEMA3D, SEMA3F, SEMA4A, SEMA4B, SEMA4C, SEMA4D, SEMA4G, SEMA5B, SEMA6A, SEMA6C, SEMA7A, SENCR, SENP1, SENP3, SENP6, SENP8,
SEPHS1, SEPSECS, SEPTIN1, SEPTIN11, SEPTIN2, SEPTIN3, SEPTIN4, SEPTIN4-AS1, SEPTIN5, SEPTIN7, SEPTIN7-DT, SEPTIN7P1, SEPTIN7P13, SEPTIN7P2, SEPTIN7P9, SEPTIN8, SEPTIN9, SEPTIN9-DT, SERAC1, SERBP1, SERF2, SERGEF, SERHL2, SERINC2, SERINC5,
SERP1, SERPINA1, SERPINA2, SERPINA9, SERPINB1, SERPINB5, SERPINB6, SERPIND1, SERPINE1, SERPINE2, SERPINF1, SERPING1, SERPINH1, SERPINI1, SERTAD2, SERTAD3, SERTAD4, SESN1, SESN3, SESTD1, SET, SETBP1, SETBP1-DT, SETD1A, SETD1B,
SETD2, SETD3, SETD4, SETD5, SETD6, SETD9, SETDB1, SETDB2, SETMAR, SETX, SEZ6, SEZ6L, SF3A2, SF3A3, SF3B1, SF3B2, SF3B3, SF3B4, SF3B6, SFI1, SFMBT1, SFPQ, SFR1, SFRP4, SFSWAP,
SFT2D1, SFT2D2, SFT2D3, SFTA1P, SFTA2, SFTPB, SFTPC, SFXN1, SFXN2, SFXN3, SFXN4, SFXN5, SGCA, SGCB, SGK1, SGK3, SGMS1, SGO1, SGO2, SGPL1, SGPP1, SGSH, SGSM1, SGTA, SGTB,
SH2B1, SH2B2, SH2B3, SH2D2A, SH2D3A, SH2D3C, SH2D4A, SH2D5, SH2D7, SH3BGR, SH3BGRL3, SH3BP1, SH3BP2, SH3BP5, SH3BP5L, SH3D19, SH3GL1, SH3GLB1, SH3GLB2, SH3PXD2A-AS1, SH3PXD2B, SH3RF1, SH3RF2, SH3RF3, SH3TC1,
SH3TC2, SH3YL1, SHANK2, SHANK2-AS3, SHARPIN, SHB, SHBG, SHC4, SHCBP1, SHCBP1L, SHD, SHE, SHF, SHFL, SHISA3, SHISA4, SHISA5, SHISA9, SHISAL2A, SHKBP1, SHLD2, SHLD3, SHMT1, SHMT2, SHOC1

Factor: FOXO1 (forkhead box O1)
